Set: cyanosis
Species: Homo sapiens
Database: Harmonizome dataset HPO Gene-Disease Associations
Description: A bluish or purplish discoloration of the skin and mucous membranes due to an increase in the amount of deoxygenated hemoglobin in the blood or a structural defect in the hemoglobin molecule. (Human Phenotype Ontology, HP_0000961)
Link: http://compbio.charite.de/hpoweb/showterm?id=HP:0000961
Set type: phenotype
Association: gene-phenotype associations by mapping disease genes to disease phenotypes
Measurement: association by data aggregation

Genes (45):
LMNA ACVRL1 HBG2 GJA1 HBB HBA1 ELP1 PCK1 MECP2 SLC25A3 ADA2 SFTPB ENG CCN2 KIAA0319L SH2B3 CEP126 COL3A1 CYB5R3 THPO FUCA1 SCN2A NTNG1 TREX1 CALR
PAX3 CDKL5 CPLANE1 FOXG1 ZMPSTE24 CCR6 TGFB1 PTPN22 TNXB IRF5 AGXT SEPTIN9 SFTPC MVK DNASE1L3 PRKAG2 CAV1 LBR HLA-DRB1 CYB5A
